C21-steroid hormone biosynthetic process
Bos taurus, Gene Ontology annotations

The chemical reactions and pathways resulting in the formation of C21-steroid hormones, steroid compounds containing 21 carbons which function as hormones.

Identifier: GO:0006700
Synonyms: C21-steroid hormone anabolism; C21-steroid hormone biosynthesis; C21-steroid hormone formation; C21-steroid hormone synthesis
Parent terms: is a C21-steroid hormone metabolic process; is a hormone biosynthetic process; is a steroid hormone biosynthetic process
Child terms with annotated genes: aldosterone biosynthetic process (3)
Aspect: biological process
Evidence codes: IBA biological aspect of ancestor; IDA direct assay; IEA electronic annotation; ISS sequence or structural similarity

Genes annotated directly (2):
- CYP11A1 (cytochrome P450 family 11 subfamily A member 1): involved in, IDA PMID:11412116; IEA; ISS; IBA
- CYP11B1 (cytochrome P450, subfamily XI B, polypeptide 1): involved in, IEA

Further genes annotated to more specific terms (2):
- F1MU47
- LOC787628 (cytochrome P450 11B1, mitochondrial)
